cysteinyl leukotriene receptor activity
Rattus norvegicus, Gene Ontology annotations

Combining with a cysteinyl leukotriene to initiate a change in cell activity. Cysteinyl leukotrienes are leukotrienes that contain a peptide group based on cysteine.

Identifier: GO:0001631
Synonyms: CysLT receptor
Parent terms: is a leukotriene receptor activity
Aspect: molecular function
Evidence codes: IBA biological aspect of ancestor; ISO sequence orthology

Genes annotated directly (2):
- Cysltr1 (cysteinyl leukotriene receptor 1): enables, IBA
- Cysltr2 (cysteinyl leukotriene receptor 2): enables, IBA; ISO
